Organism: Homo sapiens
Source: Harmonizome dataset CTD Gene-Disease Associations
Set type: disease
Association: gene-disease associations by manual literature curation
Measurement: association by literature curation

Genes (11):
ISCW PKM CXCL8 CEBPB NFKBIA SLC11A2 TIMP1 AQP3 IARS1 APOB AARS1

Gene list: IMMUNE SUPPRESSION
Link: http://ctdbase.org/detail.go?type=disease&acc=OMIM:146850
